Organism: Mus musculus
Source: Gene Ontology annotations
Aspect: biological process
Evidence codes: IBA biological aspect of ancestor; IEA electronic annotation; ISO sequence orthology; ISS sequence or structural similarity

Genes annotated directly (1):
- Kars1: involved in, IEA; ISS; IBA; ISO

GO term: lysyl-tRNA aminoacylation
The process of coupling lysine to lysyl-tRNA, catalyzed by lysyl-tRNA synthetase. The lysyl-tRNA synthetase is a class-II synthetase. The activated amino acid is transferred to the 3'-OH group of a lysine-accetping tRNA.
Identifier: GO:0006430
Parent terms: is a tRNA aminoacylation for protein translation
